# collagen fibril binding

Organism: Mus musculus
Source: Gene Ontology annotations
Aspect: molecular function
Evidence codes: IEA electronic annotation; ISO sequence orthology; ISS sequence or structural similarity

Binding to a collagen fibril.

Genes annotated directly (3):
- Ambp (alpha 1 microglobulin/bikunin precursor): enables, ISO
- Tnxb (tenascin XB): enables, IEA; ISO
- Chadl (chondroadherin-like): enables, ISS; IEA; ISO

Identifier: GO:0098633
Parent terms: is a extracellular matrix binding
